M1 neuron
Caenorhabditis elegans, WormBase anatomy annotations

Neuron class of one pharyngeal motorneuron.

Identifier: WBbt:0004488
Parent terms: is a pharyngeal motor neuron; is a cholinergic neuron; part of terminal bulb

Genes expressed here (25):
- str-97 (Serpentine receptor class r-10): WBPaper00053510 | enriched, WBPaper00065841
- ceh-32 (Homeobox protein ceh-32): WBPaper00060123 | enriched, WBPaper00061651; WBPaper00065841
- gpla-1 (Bursicon): WBPaper00035174; WBPaper00062670; WBPaper00065640 | enriched, WBPaper00061651; WBPaper00065841
- unc-47 (Vesicular GABA transporter): WBPaper00050266
- sel-2 (Putative neurobeachin homolog): uncertain, WBPaper00005281
- pnc-1 (nicotinamidase): WBPaper00045161 | enriched, WBPaper00061651
- glr-2 (Glutamate receptor 2): WBPaper00004567; WBPaper00024385; WBPaper00060815 | enriched, WBPaper00061651; WBPaper00065841
- lim-7 (LIM/homeobox protein lim-7): WBPaper00060123 | enriched, WBPaper00065841
- flp-32 (FMRF-Like Peptide): WBPaper00060815
- fax-1 (Nuclear hormone receptor family member fax-1): WBPaper00003941
- ceh-34 (Homeobox protein ceh-34): WBPaper00037049; WBPaper00060123 | enriched, WBPaper00061651; WBPaper00065841
- pezo-1 (Piezo-type mechanosensitive ion channel component 1): WBPaper00062438
- tor-2 (Torsin): WBPaper00025083
- exc-7 (RRM domain-containing protein): WBPaper00058767 | enriched, WBPaper00061651
- gpa-2 (Guanine nucleotide-binding protein alpha-2 subunit): WBPaper00002707
- lury-1 (LURY-1-2): WBPaper00052980 | enriched, WBPaper00061651; WBPaper00065841
- tbx-2 (T-box protein 2): WBPaper00006381
- dbl-1 (Protein dbl-1): WBPaper00003401 | enriched, WBPaper00061651
- inx-13 (Innexin): WBPaper00034741
- ric-19 (Resistance to inhibitors of cholinesterase protein 19): WBPaper00006025
- unc-17 (Vesicular acetylcholine transporter unc-17): WBPaper00045312; WBPaper00049020; WBPaper00060815 | enriched, WBPaper00065841
- C10C6.7 (uncharacterized protein): WBPaper00049336
- lin-41 (Protein lin-41): WBPaper00061922
- lite-1 (High-energy light unresponsive protein 1): WBPaper00046411 | enriched, WBPaper00065841
- flp-26 (GGAGEPLAFSPDMLSLRF-amide): WBPaper00060815 | enriched, WBPaper00061651; WBPaper00065841

Genes expressed here: WBPaper00060123 (15):
ceh-74, ceh-100, alr-1, ceh-30, ceh-82, ceh-39, ceh-41, zag-1, ceh-88, ceh-48, ceh-79, ceh-38, ceh-21, ceh-58, ceh-44

Genes expressed here: enriched, WBPaper00061651 (51):
F56F10.2, F54E4.3, Y66C5A.1, hsp-110, C54G4.5, rps-28, F26A3.4, rps-3A, sbt-1, akap-1, sax-7, C08G9.1, nanp-1, rbm-22, pac-1, rrn-3.1, nrsn-1, rps-29, rpl-38, sng-1, nssp-22, aho-3, rpl-11.2, egl-3, pde-4,
ttbk-7, rpl-7, ZK1290.5, rpl-18, ucr-2.1, unc-13, anc-1, C29H12.6, rpl-35, F08G5.3, C05G5.7, rpl-41.2, cla-1, gpc-2, rps-19, C15H9.9, let-858, rpl-31, C30E1.9, ZK792.7, dpy-20, rab-3, rplp-0, rpl-14, cab-1,
aprt-1

Genes expressed here: enriched, WBPaper00061651; WBPaper00065841 (63):
- nssp-41 (MS Related Protein)
- CD4.1 (Transmembrane protein 119)
- flp-28 (FMRF-Like Peptide)
- Y71F9AM.9 (ncRNA)
- C11E4.8 (Neuropeptide-Like Protein;Organic solute transporter alpha-like protein;uncharacterized protein)
- ins-18 (INSulin related)
- T25F10.4 (Neur_chan_LBD domain-containing protein)
- col-76 (Nematode cuticle collagen N-terminal domain-containing protein)
- nlp-6 (Neuropeptide-Like Protein)
- B0361.4 (globin)
- kin-36 (Protein kinase domain-containing protein)
- T20B3.14 (Neuropeptide-Like Protein)
- tkr-3 (G-protein coupled receptors family 1 profile domain-containing protein)
- W05G11.8 (ncRNA)
- F28C6.5 (Amelotin)
- ins-25 (INSulin related)
- ZC581.9 (Protein kinase domain-containing protein)
- nlp-68 (Neuropeptide-like protein 68)
- srsy-2 (G_PROTEIN_RECEP_F1_2 domain-containing protein)
- nssp-80 (Neuropeptide-Like Protein)
- sfrp-1 (NTR domain-containing protein;Secreted frizzled-related protein 1;Secreted frizzled-related protein 5-like)
- dig-1 (Mesocentin)
- ins-28 (INSulin related)
- R07B1.11 (uncharacterized protein)
- ins-29 (INSulin related)
- K01A12.2 (uncharacterized protein)
- nssp-53 (Neuropeptide-Like Protein)
- nssp-90 (Neuropeptide-Like Protein)
- nlp-62 (Neuropeptide)
- Y53G8AL.4 (Apple domain-containing protein)
- C08G5.7 (EGF-like domain-containing protein;GED domain-containing protein)
- lag-1 (Suppressor of hairless protein homolog)
- trp-1 (Transient receptor ion channel domain-containing protein;Transient-receptor-potential-like protein)
- glr-1 (Glutamate receptor 1)
- glb-29 (Globin domain-containing protein)
- nlp-13 (Neuropeptide-Like Protein)
- zig-5 (Zwei Ig domain protein zig-5)
- F10G8.2 (Protein kinase domain-containing protein)
- H10D18.5 (DUF7153 domain-containing protein)
- C01C4.3 (Protein kinase domain-containing protein;Putative serine/threonine-protein kinase C01C4.3)
- nlp-49 (Neuropeptide-Like Protein)
- Y116F11A.6 (CARD domain-containing protein)
- kqt-1 (Potassium voltage-gated channel subfamily KQT member 5)
- dmsr-1 (G-protein coupled receptor dmsr-1)
- ZK265.7 (NAM-associated domain-containing protein)
- kvs-2 (BTB domain-containing protein)
- nssp-84 (neuronal small secreted protein)
- R12G8.1 (Phorbol-ester/DAG-type domain-containing protein)
- Y38H6C.20 (Protein kinase domain-containing protein)
- nssp-81 (neuronal small secreted protein)
- nssp-66 (uncharacterized protein)
- egl-23 (Potassium channel domain-containing protein)
- K02F2.5 (Conserved secreted protein)
- T13H5.1 (Receptor-type tyrosine-protein phosphatase kappa;Receptor-type tyrosine-protein phosphatase mu;protein-tyrosine-phosphatase)
- prhg-1 (Pleckstrin homology domain-containing family G member 7)
- F32D8.15 (Anti-sigma factor)
- eya-1 (Protein phosphatase eya-1)
- nlp-57 (Neuropeptide-Like Protein)
- C05E11.3 (uncharacterized protein)
- R13H4.7 (G_PROTEIN_RECEP_F1_2 domain-containing protein)
- klu-1 (C2H2-type domain-containing protein)
- Y48C3A.5 (Serine-rich adhesin for platelets;uncharacterized protein)
- Y6B3B.7 (Activin_recp domain-containing protein)

Genes expressed here: enriched, WBPaper00065841 (127):
- aak-1 (5'-AMP-activated protein kinase catalytic subunit alpha-1)
- acbp-6 (ACB domain-containing protein)
- ace-3 (Carboxylic ester hydrolase)
- acr-17 (AcetylCholine Receptor;Neur_chan_memb domain-containing protein)
- acr-18 (AcetylCholine Receptor)
- acy-2 (adenylate cyclase)
- ags-3 (Activator of G protein signaling;TPR_REGION domain-containing protein;Tetratricopeptide repeat protein 28)
- AH9.4 (putative G-protein coupled receptor AH9.4)
- arrd-5 (Arrestin C-terminal-like domain-containing protein)
- asd-2 (K Homology domain-containing protein;RNA-binding protein asd-2)
- atm-1 (Serine/threonine-protein kinase ATM)
- best-9 (Bestrophin homolog 9)
- C05A9.2 (Syndecan)
- C10E2.5 (Inner membrane protein)
- C34B4.3 (G_PROTEIN_RECEP_F1_2 domain-containing protein)
- C35E7.9 (Major sperm protein)
- C46C11.3 (uncharacterized protein)
- C53D6.7 (Galectin)
- cdh-1 (Cadherin domain-containing protein)
- ced-3 (Cell death protein 3 subunit p17)
- ceh-10 (Homeobox protein ceh-10)
- cha-1 (Choline O-acetyltransferase)
- cic-1 (Cyclin-C)
- cpna-4 (Copine C-terminal domain-containing protein)
- cwn-2 (Protein Wnt-2)
- D1053.3 (Ras family protein)
- D2096.6 (DUF5346 domain-containing protein)
- del-4 (Amiloride-sensitive sodium channel)
- dhrr-1 (G_PROTEIN_RECEP_F2_4 domain-containing protein)
- dhs-17 (Retinol dehydrogenase 14)
- dop-4 (Dopamine receptor 4)
- dsl-3 (Delta-like protein)
- eak-6 (Tyrosine-protein phosphatase non-receptor type eak-6)
- eat-17 (Rab GTPase-activating protein eat-17)
- efn-4 (Ephrin-4)
- ergi-1 (Endoplasmic reticulum-Golgi intermediate compartment protein 1)
- F13D2.1 (Alpha-2-macroglobulin domain-containing protein)
- F14B6.2 (Lactamase_B domain-containing protein)
- F16F9.1 (LITAF domain-containing protein)
- F20A1.4 (HMG box domain-containing protein)
- F20C5.11 (uncharacterized protein)
- F20G2.5 (CUB-like domain-containing protein)
- F26E4.3 (putative peptidase C1-like protein F26E4.3)
- F28F5.4 (Uroporphyrinogen_deCOase domain-containing protein)
- F31E3.2 (Putative serine/threonine-protein kinase F31E3.2)
- F33G12.7 (uncharacterized protein)
- F38B6.6 (Protein O-mannosyl-transferase F38B6.6)
- F46B6.9 (uncharacterized protein)
- F53G12.8 (uncharacterized protein)
- F54C9.7 (uncharacterized protein)
- F55D12.5 (Activin_recp domain-containing protein;Serine/threonine-protein kinase kinx)
- F56C4.1 (uncharacterized protein)
- fbxa-54 (F-box domain-containing protein)
- fbxb-70 (F-box associated domain-containing protein)
- frpr-15 (G-protein coupled receptors family 1 profile domain-containing protein)
- frpr-21 (G-protein coupled receptors family 1 profile domain-containing protein)
- gar-1 (G-protein coupled receptors family 1 profile domain-containing protein;putative muscarinic acetylcholine receptor gar-1)
- gfrl-1 (GDNF/GAS1 domain-containing protein)
- glb-32 (Globin domain-containing protein)
- gnrr-1 (G-protein coupled receptors family 1 profile domain-containing protein)
- gopc-1 (Golgi-associated PDZ and coiled-coil motif-containing protein)
- gpx-1 (Glutathione peroxidase 1)
- H03E18.2 (MARVEL domain-containing protein)
- H14E04.2 (Winged helix-turn-helix domain-containing protein)
- H14E04.3 (Bestrophin homolog)
- hot-7 (Homolog of Odr-2 (Two))
- hsp-16.21 (SHSP domain-containing protein)
- K07C11.7 (Calcineurin-like phosphoesterase domain-containing protein;UPF0046 protein K07C11.7)
- kcnl-4 (Calmodulin-binding domain-containing protein)
- kvs-3 (BTB domain-containing protein)
- lbp-7 (Fatty acid-binding protein homolog 7)
- lgc-14 (Neurotransmitter-gated ion-channel ligand-binding domain-containing protein)
- marc-4 (RING-CH-type domain-containing protein)
- mctp-1 (C2 domain-containing protein)
- mgl-3 (G-protein coupled receptors family 3 profile domain-containing protein)
- ncs-1 (Neuronal calcium sensor 1)
- ncs-5 (EF-hand domain-containing protein)
- npr-10 (G-protein coupled receptors family 1 profile domain-containing protein)
- npr-21 (G-protein coupled receptors family 1 profile domain-containing protein)
- npr-28 (G-protein coupled receptors family 1 profile domain-containing protein)
- nssp-30 (AAI domain-containing protein)
- nssp-35 (Activin_recp domain-containing protein)
- nssp-72 (Neuropeptide-Like Protein)
- osgn-1 (FAD/NAD(P)-binding domain-containing protein;Oxidative stress induced growth inhibitor homolog osgn-1;Pyr_redox_2 domain-containing protein)
- osp-1 (uncharacterized protein)
- pigg-1 (GPI ethanolamine phosphate transferase 2;GPI ethanolamine phosphate transferase 2 C-terminal domain-containing protein)
- prx-1 (Peroxisomal ATPase PEX1)
- rft-1 (Riboflavin transporter rft-1)
- rga-6 (Rho-GAP domain-containing protein)
- sem-4 (Spalt-like protein sem-4)
- ser-4 (G-protein coupled receptors family 1 profile domain-containing protein)
- sft-1 (SURF1-like protein)
- slt-1 (Slit homolog 1 protein)
- srab-14 (Serpentine receptor class alpha/beta-14)
- srd-49 (G-protein coupled receptors family 1 profile domain-containing protein)
- srg-40 (Serpentine receptor class gamma)
- srg-69 (Serpentine receptor class gamma-69)
- stg-2 (STarGazin (mammalian calcium channel) homolog)
- str-254 (Serpentine receptor class r-10)
- sul-2 (Sulfatase N-terminal domain-containing protein)
- T19D7.5 (uncharacterized protein)
- T24E12.1 (HMG box domain-containing protein)
- T25B9.3 (Cystatin domain-containing protein)
- T26H10.7 (ncRNA)
- T28B8.3 (DUF3437 domain-containing protein;Proteasome activator complex subunit 4 C-terminal domain-containing protein)
- tkr-1 (putative G-protein coupled receptor tkr-1)
- tsp-7 (Tetraspanin)
- ttyh-1 (Protein tweety homolog 1)
- twk-46 (Two pore potassium channel protein sup-9)
- vab-2 (Ephrin RBD domain-containing protein)
- W03F9.4 (Choline/carnitine acyltransferase domain-containing protein)
- Y102E9.6 (SEA domain-containing protein)
- Y116F11A.3 (Saposin B-type domain-containing protein)
- Y38H6C.18 (Coiled-coil domain-containing protein 86)
- Y41D4B.24 (G-protein coupled receptors family 1 profile domain-containing protein)
- Y43F8B.3 (BPTI/Kunitz inhibitor domain-containing protein)
- Y45F10D.2 (SEA domain-containing protein)
- Y51H7BR.4 (MARVEL domain-containing protein;uncharacterized protein)
- Y53F4B.12 (Amino acid permease/ SLC12A domain-containing protein)
- Y54E2A.10 (uncharacterized protein)
- Y73B3A.17 (pseudo)
- Y73B3A.2 (pseudo)
- Y75B8A.10 (RING-type domain-containing protein)
- ZC334.13 (uncharacterized protein)
- ZK1320.13 (Purkinje cell protein 4-like protein 1)
- ztf-11 (Zinc finger protein ztf-11)
- zzz-1 (G-protein coupled receptors family 1 profile domain-containing protein)
